Organism: Homo sapiens
Source: MSigDB 2026.2.Hs, GO biological process

Members (14):
- CH25H (cholesterol 25-hydroxylase)
- ACP2 (acid phosphatase 2, lysosomal)
- HS3ST5 (heparan sulfate-glucosamine 3-sulfotransferase 5)
- FURIN (furin, paired basic amino acid cleaving enzyme)
- TMPRSS4 (transmembrane serine protease 4)
- TMPRSS2 (transmembrane serine protease 2)
- NECTIN2 (nectin cell adhesion molecule 2)
- SMPD1 (sphingomyelin phosphodiesterase 1)
- HMGB1 (high mobility group box 1)
- LGALS1 (galectin 1)
- TRIM62 (tripartite motif containing 62)
- P4HB (prolyl 4-hydroxylase subunit beta)
- BSG (basigin (Ok blood group))
- LGALS9 (galectin 9)

Set: GOBP_REGULATION_OF_VIRAL_ENTRY_INTO_HOST_CELL
regulation of viral entry into host cell
Exact source: GO:0046596
